Organism: Homo sapiens
Source: Harmonizome dataset GO Cellular Component Annotations 2025
Set type: cellular component
Association: gene-cellular component associations from curated gene annotations
Measurement: association by literature curation

Genes (14):
DPF3, SMARCD2, ARID1B, SMARCB1, SMARCD3, SMARCD1, SMARCA2, POTEF, ACTL6B, SMARCC2, SMARCE1, SMARCC1, ARID1A, ACTL6A

Set: brahma complex
A SWI/SNF-type complex that contains the ATPase product of the Drosophila brahma gene, or an ortholog thereof. (Gene Ontology, GO_0035060)
Link: http://amigo.geneontology.org/amigo/term/GO:0035060
